Transcription factor: SKOR2 (SKI family transcriptional corepressor 2)
Species: Homo sapiens
Database: ChEA3 tissue library, skin
Content: genes co-expressed with the factor in samples of this tissue

Co-expressed genes (300):
KY, NOVA2, ZBTB16, SP8, LAMB4, LRRC26, PHYHIP, TACC2, SPTBN2, FOXB2, NBEAL2, TRIM35, RP3-342P20.2, CH507-42P11.8, PTK2B, ARHGAP40, GULOP, HS3ST4, CASZ1, PNPLA7, DUSP1, CXXC4, LRP4, GPRIN2, FCGBP,
RP11-492M19.3, GRIFIN, FGFR3, MFSD2A, JUNB, IRX3, EVPL, PER1, PLA2G4F, PKD1P1, DACT2, NOTCH3, HIP1R, PKD1, CACNA1H, HSD11B2, CELSR2, CAMSAP3, CSNK1G2P1, RXRA, BSNDP1, IRX5, BICDL1, SACK1G, PPP1R1B,
LAMA5, RP11-5A19.5, RP11-731D1.3, RP11-958N24.1, H6PD, MT1X, TG, SCGB1D2, LFNG, ZBTB7B, OVCH2, TXNIP, SACK1F, KLF4, EPN2, CLUHP6, ATP6V1B1, TSNARE1, RP11-98L5.5, TNS4, BCL6, ARHGEF10L, COBL, BEST2, RP11-208G20.3,
RP11-666F17.2, PDZD2, SLC6A1, RPL7L1P2, MYC, SLC6A2, EPHB6, RAPGEFL1, SCGB2A2, IGHVIII-76-1, MYH14, EPPK1, CEBPD, RP11-718M20.5, BUB1B-PAK6, TOM1L2, AHNAK2, PPP1R13L, FOSL2, ARHGEF4, ITPR3, LTB4R2, CDC42BPG, RP11-43P8.2, TSC22D3,
GPR146, IL17RE, NUMA1, RALGDS, IL20RA, RAB40C, JMJD7-PLA2G4B, ABTB3, MAP3K6, RP3-340B19.5, HECTD4, RALGAPA2, EPHB3, KIAA1671, PAK6, HS3ST6, RHOB, MROH1, ONECUT2, VPS51, TRPV6, IFFO2, KDM4B, CA12, CYP4A44P,
FOS, RP11-317M22.1, FOXO3, MYO18A, AQP5, GLTPD2, FAT2, RP11-1212A22.1, THBD, ACSS1, BRD1, WNT3A, ATG16L2, KMT2D, DCST2, ZFHX3, FHIP1A, CEBPA, HR, NOTCH1, FOSB, PKD1P6, VPS13D, IQSEC3P1, MDGA1,
CH17-296N19.1, SLC13A2, PARD3, NKPD1, BAIAP2, IL17RC, MTRNR2L10, PLEKHG5, TPSG1, TRAPPC12, AC007325.2, PLCH2, SIPA1L3, POU3F1, KLF13, ACAP3, DUX4L20, DUX4L22, DUX4L23, DUX4L24, RTN4RL1, AC138647.1, PDK4, PLEKHN1, ITPRIP,
FKBP5, ETS2, CTC-344H19.6, ATG2A, TGM5, IL34, MYCL, EPHB1, RP11-355I22.8, CBX7, PPFIA3, AGFG2, FAM90A20, DLG5, S1PR5, SBF1, INSR, PSAT1P2, DGCR2, SACK1H, MED13L, CELSR1, SMARCD2, PARD6G, CH17-128G5.1,
MEX3D, ARHGAP27, HDAC5, ANO8, D2HGDH, GRAMD4, AC093162.5, SNRK, CALCOCO1, TRIM29, DLL1, NEURL1B, FBXL16, AK4P4, LMNTD2, ZNF316, ANO9, PLEKHM1P1, KIFC2, NUTM2B, FOXK1, PPL, ASPG, RP11-152F13.13, DEGS2,
SCAP, ESPN, AC107083.1, TFCP2L1, TMEM184A, ATP13A4, KB-1410C5.1, RALBP1, PHF2P2, SNX21, POU2F3, ACACB, KRTAP3-4P, FHDC1, TMEM63C, DUOX1, ZBTB7C, ARHGEF5, KCNJ18, RP11-47G11.2, TSKU, GCSAM, GPRC5C, CRY2, NEO1,
KCNG2, EPHX2, TBC1D8, PRODH, CLDN5, SH3RF2, PLXNB1, IRF2BPL, WNK2, ACKR1, TTC22, BICD2, BRF1, MEGF6, EHMT1, SHANK3, JUND, JAG2, KCNK7, OR10AB1P, SLC49A3, MIB2, CES4A, OR52X1P, HMGCS2,
ANKRD35, LOC440461, VSIG8, NOTUM, TENM4, CREBBP, PPP2R2C, GTF3C1, GATA3, VIPR1, LONRF1, PIK3C2B, NR1D1, IGHEP2, RP11-757F18.3, DIP2A, MAPKBP1, OVOL2, CROCC, SLC25A29, SPRY1, ZZEF1, ADRB2, ARF1P2, KLHL25
